Organism: Saccharomyces cerevisiae
Source: YeastEnrichr library GO Cellular Component 2018
Set type: genes annotated to a Gene Ontology cellular component

Genes (9):
ASE1 BIM1 BIR1 CBF2 DAD2 IPL1 KIP3 SLI15 SLK19

Gene list: spindle midzone (GO:0051233)
